PMC12754461-ab-25-0268-Supplementary-3.pdf-21-SOX13_SOX13
Homo sapiens, Harmonizome dataset Rummagene Transcription Factor Associations 2026

Study: PMC12754461
Set type: transcription factor
Association: gene-transcription factor associations from automated text-mining of biomedical literature
Measurement: association by text-mining

Genes (23):
DLEC1, PLVAP, LEKR1, TNIP3, RHCG, RFT1, TLR7, FKBP1B, BPIFB4, SYT4, ARHGEF5, PENK, TAFA2, TRAF3IP3, ABCG4, NCBP3, SAMD13, ACKR2, SLC17A8, DSC2, PTHLH, CD83, NTAQ1
